Transcription factor: ZNF468 (zinc finger protein 468)
Species: Homo sapiens
Database: ChEA3 tissue library, pancreas
Content: genes co-expressed with the factor in samples of this tissue

Co-expressed genes (300):
ZNF28, ZZZ3, COPB1, LIN7C, ZBTB41, SPART, CDC42, SMU1, SMAD4, APPBP2, GPR180, CAND1, FAM169A, ZNF252P, MFAP3, UBR1, IBTK, ATP6V1A, PPP4R2, USP38, MIB1, DMXL1, EXOC8, ZNF845, EIF2AK3,
COG3, ANKEF1, DNAJC3, FEM1B, RANBP6, SLC39A9, POLR2B, KLHL9, TRAPPC8, GZF1, ASCC3, COPB2, STAM2, RAB3GAP1, WASHC4, UFM1, RAB33B, UBE2W, ZNF24, UBE3A, ZNF627, THAP9, SRP54, GCC1, FBXL5,
ACOX1, ZNF518B, AZIN1, PGM3, GRM8, FNDC3A, FOCAD, LPGAT1, SETX, MARCHF7, ZNF329, ZNF813, AFTPH, SDE2, NECAP1, THUMPD3, ZFYVE9, GFPT1, MSANTD4, PPP1CB, MIER3, EPB41L5, SKIC3, EML5, ELMOD2,
VPS54, SMAD5, ZNF420, MTMR6, NBAS, TMEM184C, CHUK, TMEM167A, LNPK, TMTC3, ZNF418, GOLM2, SRBD1, ZNF772, EAF1, SMARCA5, PANK3, PRKAR1A, DENND4C, RPRD1A, ANKRD13C, TBC1D23, QNG1, MAP2K4, ZDHHC2,
POLR2M, FAM135A, SLC25A46, LEMD3, SEC22B, USP47, GSR, FBXO3, TRIM23, TM9SF2, ZNF304, ATP10D, DYRK1A, EIF4B, NUP58, AP1AR, PCDHAC1, DNAJC14, RADX, ARFIP1, SEC23B, SSR3, ZDHHC21, SELENOI, ARHGAP5,
SPOPL, SLC9D1, MAP3K4, ABCB1, ARFGEF2, CNTN1, TMED2, EDEM3, TMEM263, HIPK3, WNK3, KLHDC10, CASD1, ZDBF2, HCFC2, NRAS, USO1, LYSMD3, BIRC6, ARL1, STX3, ABCD3, PLRG1, STXBP5, ZNF132,
APPL1, ZNF322, RANBP2, LNPEP, MAPK6, TMED7, ENPP4, GCNT4, TCAIM, SPTY2D1, MBOAT4, SPAST, ZBTB10, ACTR8, COG6, SUCO, MYO1B, DCTN5, CYP51A1, MAN2A1, ZNF525, PALS2, ATP7A, RPS6KA3, DOP1A,
SEL1L, ECPAS, SGPL1, SLC30A9, PRRC1, LIG4, PTK2, EXD2, CLCN3, CCNC, TULP4, MAGT1, IL36R, ZBED6, RP11-407N17.3, PAFAH1B2, FAM171B, FBXL4, EXOC5, RDH11, PJA1, FBXO38, ZNF143, NUDT12, SLC35A5,
ZNF491, METTL14, ENPP1, RAD23B, TRPM7, RMND5A, ARMH4, BAG5, ZBTB6, CAPN7, ZFAND4, SLC7A14, MED23, ZNF616, VPS50, UBR3, G3BP2, ZNF180, ATF2, SARS1, ZNF649, DIP2B, TMX2P1, EFL1, RBBP5,
ZNF570, HAPSTR1, STT3B, SNX13, IFT70A, STAG1, SLC41A2, FBXO21, ANKRD46, HECTD1, SNX14, PHTF1, ABHD5, IL6ST, NAP1L3, ZNF770, KLHL11, NEK4, EXOC6, KAT14, ZNF229, ZNF140, RP11-113D6.10, MGA, FAN1,
RTCB, ZRANB1, FSTL5, AP5M1, HSD17B4, ZHX1, SRPRB, CDC5L, ZNF510, MATR3, ZDHHC17, RGS22, SLC7A2, TAF13, FAM47E-STBD1, DNAJB14, WDR47, ZIK1, STARD7, SCAND3, SPCS3, CTNNB1, FAM20B, YTHDF3, SLC35F5,
KCNB2, PIGN, DHX15, KLHL2, MEI4, ETNK1, VPS4B, HEATR5B, DCTN4, SHQ1, SYDE2, ICE2, KIDINS220, PPP1R15B, TMEM65, LCORL, NAA30, ZNF35, LNX2, GSKIP, TNPO1, PLEKHF2, TBC1D9, SETMAR, DDX6
